# Prostatic Hyperplasia

Organism: Homo sapiens
Source: Harmonizome dataset DisGeNET Gene-Disease Associations
Set type: disease
Association: gene-disease associations curated from genetic association studies
Measurement: genetic association by data aggregation from genome-wide association and other genetic association studies

Genes (111):
DPYD SIM2 CDC37 CYTL1 ADRA1A VCAN HIF1A CXCR6 ARHGAP24 PIK3CB BAX A2M GTF2H2 MTDH IFI44 CA9 PIK3CA ESR1 PON1 TMPRSS2 BCL2 AKT1 VEGFA IGF1 TP73
ATF3 AMACR EGFR CXCL8 FGF17 LGALS8 AR IGF2 MTOR BRCA1 PRL ERBB2 MMP2 FABP5 CLDN4 DPP4 NFIB PDE5A LEPR FLI1 CYP1A1 IGFBP3 GRP MT1A ALOX15B
VDR IL21R RARG MAPK14 MAGEA4 EGF WDR77 SRD5A2 EGR1 VWCE PTK2B FGF2 CTAG1B UMPS TYMS MMP9 FGF8 LOX NQO1 USF2 SRD5A1 TRPM7 MAGEA1 KLK3 PLAG1
AKAP12 PSAT1 PROS1 PIK3R3 MXI1 FGFR4 EDN1 EEF1A1 NPEPPS HMGB1 ANO1 TGFB1 CHIT1 CDKN1B FOXP3 MAGEA3 MT2A KDR FGFR2 AGER PCNA PIK3CD ESR2 F2R KLK11
TP53 PIK3CG CCL2 RARB FGF7 MT3 CYP17A1 CXCL16 CYP19A1 TLR4 HLA-G

Link: https://www.disgenet.org/browser/0/1/0/C2937421
